cholesterol binding
Homo sapiens, Harmonizome dataset GO Molecular Function Annotations 2023

Interacting selectively and non-covalently with cholesterol (cholest-5-en-3-beta-ol); the principal sterol of vertebrates and the precursor of many steroids, including bile acids and steroid hormones. (Gene Ontology, GO_0015485)

Link: http://amigo.geneontology.org/amigo/term/GO:0015485
Set type: molecular function
Association: gene-molecular function associations from curated gene annotations
Measurement: association by literature curation

Genes (51):
ABCA1, ABCG1, ANXA6, APOA1, APOA2, APOC3, APOD, APOF, CAV1, CD81, CETP, ERLIN1, ERLIN2, GRAMD1A, GRAMD1B, GRAMD1C, GUCY2C, MINAR2, NPC1, NPC1L1, NPC2, NR1H3, OSBP2, OSBPL10, OSBPL1A,
OSBPL2, OSBPL3, OSBPL5, OSBPL6, OSBPL7, OSBPL8, PMP2, PROM1, PROM2, PTCH1, SCARB2, SCP2, SIDT1, SLC38A9, SOAT1, SOAT2, STARD3, STARD3NL, STARD4, STARD5, SULT2B1, SYP, TSPO, TSPO2, VDAC1,
VDAC2
